preadipocyte
Homo sapiens, Harmonizome dataset GeneRIF Biological Term Annotations

A precursor to an adipocyte. (BRENDA Tissue and Enzyme Source Ontology, BTO_0001107)

Set type: biological term
Association: gene-biological term associations from literature-supported statements describing functions of genes
Measurement: association by literature curation

Genes (26):
AKR1C1, AKT1, AKT2, ARF6, CCN5, CYTH2, DBI, DLK1, IKBKB, IL6, ISL1, LPIN1, LTB4R, LYRM1, MCHR2, MLXIPL, MME, NFKB1, PID1, PPARG, PXN, RETN, RPGRIP1L, SIRT1, TNF,
TSHR
